Disease: ABri amyloidosis
Species: Homo sapiens
Database: Orphanet rare diseases and associated genes
Description: A rare, neurodegenerative disease characterized by progressive cognitive impairment, spastic tetraparesis, and cerebellar ataxia resulting from amyloid deposits in the brain. Spasticity with increased deep tendon reflexes and tone are early symptoms, muscular rigidity evolves later. Progressive mental deterioration usually starts with apathy and impaired memory with progression to complete disorientation.
Identifier: ORPHA:97345
Parent terms: is a ITM2B amyloidosis

Associated genes (1):
- ITM2B (integral membrane protein 2B): disease-causing germline mutation(s), PMID:10391242
